# regulation of macrophage migration

Organism: Bos taurus
Source: Gene Ontology annotations
Aspect: biological process
Evidence codes: IEA electronic annotation; ISS sequence or structural similarity

Any process that modulates the frequency, rate or extent of macrophage migration.

Genes annotated directly (3):
- CSF1R (colony stimulating factor 1 receptor): involved in, IEA
- CD81 (CD81 molecule): involved in, ISS
- CD9 (CD9 molecule): involved in, IEA

Further genes annotated to more specific terms (10):
C5, CCL5, CMKLR1, CXCL17, EMILIN1, MMP14, MSTN, MTUS1, PTK2B, TREM2

Identifier: GO:1905521
Parent terms: is a regulation of mononuclear cell migration
Regulates: regulates macrophage migration
Child terms with annotated genes: regulation of macrophage chemotaxis (7); regulation of microglial cell migration (1); negative regulation of macrophage migration (2); positive regulation of macrophage migration (6)
